# interleukin-2-mediated signaling pathway

Organism: Gallus gallus
Source: Gene Ontology annotations
Aspect: biological process
Evidence codes: IBA biological aspect of ancestor; IEA electronic annotation

The series of molecular signals initiated by interleukin-2 binding to its receptor on the surface of a cell, and ending with the regulation of a downstream cellular process, e.g. transcription.

Genes annotated directly (5):
- IL2RA (interleukin 2 receptor subunit alpha): involved in, IBA
- IL2RB (interleukin 2 receptor subunit beta): involved in, IBA; IEA
- JAK1 (Janus kinase 1): involved in, IEA
- JAK3 (Janus kinase 3): involved in, IEA
- STAT3 (signal transducer and activator of transcription 3): involved in, IEA

Identifier: GO:0038110
Synonyms: IL-2-mediated signaling pathway; interleukin-2-mediated signalling pathway
Parent terms: is a cytokine-mediated signaling pathway; part of cellular response to interleukin-2
